Organism: Homo sapiens
Source: miEAA, GO Annotations indirect mature

microRNAs (220):
hsa-miR-1-3p, hsa-miR-106b-5p, hsa-miR-10a-5p, hsa-miR-1184, hsa-miR-1200, hsa-miR-1205, hsa-miR-1226-3p, hsa-miR-1228-3p, hsa-miR-122b-3p, hsa-miR-125a-5p, hsa-miR-125b-5p, hsa-miR-1260a, hsa-miR-1260b, hsa-miR-1266-5p, hsa-miR-1271-5p, hsa-miR-1273h-5p, hsa-miR-1277-5p, hsa-miR-1279, hsa-miR-1289, hsa-miR-129-1-3p, hsa-miR-129-2-3p, hsa-miR-1298-3p, hsa-miR-1301-3p, hsa-miR-1303, hsa-miR-130b-5p,
hsa-miR-137-3p, hsa-miR-138-1-3p, hsa-miR-145-5p, hsa-miR-149-3p, hsa-miR-149-5p, hsa-miR-153-5p, hsa-miR-15b-5p, hsa-miR-16-5p, hsa-miR-17-3p, hsa-miR-17-5p, hsa-miR-182-5p, hsa-miR-1827, hsa-miR-188-3p, hsa-miR-18a-3p, hsa-miR-18b-3p, hsa-miR-190a-3p, hsa-miR-193b-3p, hsa-miR-196a-3p, hsa-miR-198, hsa-miR-204-3p, hsa-miR-20a-5p, hsa-miR-20b-5p, hsa-miR-21-3p, hsa-miR-210-3p, hsa-miR-216b-5p,
hsa-miR-24-3p, hsa-miR-25-3p, hsa-miR-27a-3p, hsa-miR-27b-3p, hsa-miR-30a-3p, hsa-miR-30b-3p, hsa-miR-30c-1-3p, hsa-miR-30c-2-3p, hsa-miR-31-3p, hsa-miR-3120-3p, hsa-miR-3122, hsa-miR-3126-3p, hsa-miR-3156-3p, hsa-miR-3158-5p, hsa-miR-3161, hsa-miR-3187-3p, hsa-miR-3192-5p, hsa-miR-3198, hsa-miR-32-5p, hsa-miR-324-5p, hsa-miR-326, hsa-miR-329-3p, hsa-miR-330-5p, hsa-miR-338-3p, hsa-miR-345-3p,
hsa-miR-34a-5p, hsa-miR-34b-3p, hsa-miR-3606-3p, hsa-miR-3613-3p, hsa-miR-362-3p, hsa-miR-363-3p, hsa-miR-3646, hsa-miR-3651, hsa-miR-3657, hsa-miR-3664-3p, hsa-miR-367-3p, hsa-miR-3689a-3p, hsa-miR-3689b-3p, hsa-miR-3689c, hsa-miR-383-3p, hsa-miR-3913-5p, hsa-miR-3915, hsa-miR-3919, hsa-miR-3925-5p, hsa-miR-3928-3p, hsa-miR-3929, hsa-miR-3934-5p, hsa-miR-3941, hsa-miR-4251, hsa-miR-4284,
hsa-miR-4294, hsa-miR-4300, hsa-miR-4309, hsa-miR-4310, hsa-miR-4312, hsa-miR-4314, hsa-miR-4319, hsa-miR-4324, hsa-miR-4422, hsa-miR-4475, hsa-miR-4476, hsa-miR-4478, hsa-miR-4487, hsa-miR-450a-1-3p, hsa-miR-4518, hsa-miR-4529-5p, hsa-miR-4533, hsa-miR-4646-5p, hsa-miR-4649-3p, hsa-miR-4668-5p, hsa-miR-4669, hsa-miR-4687-5p, hsa-miR-4717-3p, hsa-miR-4722-3p, hsa-miR-4722-5p,
hsa-miR-4726-3p, hsa-miR-4728-3p, hsa-miR-4728-5p, hsa-miR-4732-3p, hsa-miR-4753-3p, hsa-miR-4763-5p, hsa-miR-4768-3p, hsa-miR-4768-5p, hsa-miR-4769-3p, hsa-miR-4773, hsa-miR-4789-5p, hsa-miR-485-5p, hsa-miR-5011-5p, hsa-miR-505-3p, hsa-miR-513a-3p, hsa-miR-513c-3p, hsa-miR-514a-5p, hsa-miR-516b-5p, hsa-miR-5195-3p, hsa-miR-519d-3p, hsa-miR-544b, hsa-miR-548c-3p, hsa-miR-548e-5p, hsa-miR-5582-3p, hsa-miR-5584-5p,
hsa-miR-5591-3p, hsa-miR-5591-5p, hsa-miR-5680, hsa-miR-5690, hsa-miR-5693, hsa-miR-580-3p, hsa-miR-590-3p, hsa-miR-596, hsa-miR-603, hsa-miR-6077, hsa-miR-6089, hsa-miR-6090, hsa-miR-619-5p, hsa-miR-644a, hsa-miR-6506-5p, hsa-miR-6508-5p, hsa-miR-6511b-5p, hsa-miR-6513-5p, hsa-miR-6514-3p, hsa-miR-652-3p, hsa-miR-663b, hsa-miR-665, hsa-miR-670-5p, hsa-miR-6726-5p, hsa-miR-6727-3p,
hsa-miR-6747-3p, hsa-miR-6750-5p, hsa-miR-6767-3p, hsa-miR-6779-3p, hsa-miR-6779-5p, hsa-miR-6780a-5p, hsa-miR-6785-5p, hsa-miR-6788-5p, hsa-miR-6799-5p, hsa-miR-6808-5p, hsa-miR-6809-3p, hsa-miR-6811-5p, hsa-miR-6817-5p, hsa-miR-6822-5p, hsa-miR-6827-5p, hsa-miR-6832-3p, hsa-miR-6833-3p, hsa-miR-6847-5p, hsa-miR-6876-5p, hsa-miR-6883-5p, hsa-miR-6884-5p, hsa-miR-6892-5p, hsa-miR-6893-5p, hsa-miR-6894-3p, hsa-miR-7106-5p,
hsa-miR-7108-5p, hsa-miR-7157-5p, hsa-miR-7160-5p, hsa-miR-765, hsa-miR-766-5p, hsa-miR-7977, hsa-miR-8067, hsa-miR-8485, hsa-miR-887-5p, hsa-miR-891b, hsa-miR-920, hsa-miR-92a-3p, hsa-miR-92b-3p, hsa-miR-93-3p, hsa-miR-93-5p, hsa-miR-940, hsa-miR-9500, hsa-miR-96-5p, hsa-miR-98-5p, hsa-miR-99a-5p

microRNA set: nuclear pore outer ring (GO:0031080)
